Pathway: congenital sucrase-isomaltase deficiency pathway
Species: Homo sapiens
Database: Rat Genome Database Pathway Ontology annotations
Description: A congenital disorder of sucrose metabolism resulting from mutations in the enzyme involved in the hydrolysis of dietary sugars.
Identifier: PW:0001648
Synonyms: Sucrase-isomaltase deficiency pathway
Parent terms: is a inborn error of carbohydrate metabolism pathway
Evidence codes: EXP inferred from experiment

Genes annotated directly: EXP from SMPDB (16):
- GCK (glucokinase)
- GBE1 (1,4-alpha-glucan branching enzyme 1)
- GPI (glucose-6-phosphate isomerase)
- PGM1 (phosphoglucomutase 1)
- AGL (amylo-alpha-1,6-glucosidase and 4-alpha-glucanotransferase)
- GYS2 (glycogen synthase 2)
- SI (sucrase-isomaltase)
- UGP2 (UDP-glucose pyrophosphorylase 2)
- GUSB (glucuronidase beta)
- UGT2B11 (UDP glucuronosyltransferase family 2 member B11)
- PYGL (glycogen phosphorylase L)
- HK2 (hexokinase 2)
- UGDH (UDP-glucose 6-dehydrogenase)
- AMY1A (amylase alpha 1A)
- MGAM (maltase-glucoamylase)
- PGM2L1 (phosphoglucomutase 2 like 1)
